Organism: Homo sapiens
Source: Probes & Drugs

Targets (4):
- HDAC4 (histone deacetylase 4): biochemical pActivity 5.25
- HDAC3 (histone deacetylase 3): biochemical pActivity 8.01
- HDAC1 (histone deacetylase 1): biochemical pActivity 7.5
- HDAC6 (histone deacetylase 6): biochemical pActivity 5.37

Compound: APICIDIN
